PMC5364060-NIHMS808256-supplement-supp table1.xlsx-ST1b-G2M Pathways Up - Genes-Estrogen Response Late
Homo sapiens, Enrichr library Rummagene signatures

Study: PMC5364060
Set type: gene sets mined from supplementary tables of open-access papers
Resource: https://rummagene.com/

Labelled up (42):
- ADD3 (adducin 3)
- TOP2A (DNA topoisomerase II alpha)
- CCND1 (cyclin D1)
- RNASEH2A (ribonuclease H2 subunit A)
- EGR3 (early growth response 3)
- NRIP1 (nuclear receptor interacting protein 1)
- SLC2A8 (solute carrier family 2 member 8)
- UGDH (UDP-glucose 6-dehydrogenase)
- PDCD4 (programmed cell death 4)
- KRT13 (keratin 13)
- HOMER2 (homer scaffold protein 2)
- SLC29A1 (solute carrier family 29 member 1 (Augustine blood group))
- KIF20A (kinesin family member 20A)
- DHRS2 (dehydrogenase/reductase 2)
- ELOVL5 (ELOVL fatty acid elongase 5)
- IDH2 (isocitrate dehydrogenase (NADP(+)) 2)
- AGR2 (anterior gradient 2, protein disulphide isomerase family member)
- SLC26A2 (solute carrier family 26 member 2)
- EMP2 (epithelial membrane protein 2)
- SFN (stratifin)
- TFF1 (trefoil factor 1)
- SULT2B1 (sulfotransferase family 2B member 1)
- TMPRSS3 (transmembrane serine protease 3)
- HSPA4L (heat shock protein family A (Hsp70) member 4 like)
- ABHD2 (abhydrolase domain containing 2, acylglycerol lipase)
- DLG5 (discs large MAGUK scaffold protein 5)
- DNAJC1 (DnaJ heat shock protein family (Hsp40) member C1)
- PERP (p53 apoptosis effector related to PMP22)
- PGR (progesterone receptor)
- RABEP1 (rabaptin, RAB GTPase binding effector protein 1)
- CDC20 (cell division cycle 20)
- RAPGEFL1 (Rap guanine nucleotide exchange factor like 1)
- SIAH2 (siah E3 ubiquitin protein ligase 2)
- AFF1 (ALF transcription elongation factor 1)
- CDH1 (cadherin 1)
- FKBP5 (FKBP prolyl isomerase 5)
- TFPI2 (tissue factor pathway inhibitor 2)
- STIL (STIL centriolar assembly protein)
- SCNN1A (sodium channel epithelial 1 subunit alpha)
- CKB (creatine kinase B)
- CA2 (carbonic anhydrase 2)
- ID2 (inhibitor of DNA binding 2)
